GO term: AMP biosynthetic process
Species: Caenorhabditis elegans
Database: Gene Ontology annotations
Description: The chemical reactions and pathways resulting in the formation of AMP, adenosine monophosphate.
Identifier: GO:0006167
Synonyms: AMP anabolism; AMP biosynthesis; AMP formation; AMP synthesis
Parent terms: is a purine ribonucleotide biosynthetic process; is a purine ribonucleoside monophosphate biosynthetic process; is a AMP metabolic process
Child terms with annotated genes: 'de novo' AMP biosynthetic process (2); AMP salvage (2)
Aspect: biological process
Evidence codes: IBA biological aspect of ancestor; IDA direct assay

Genes annotated directly (1):
- ndx-4 (Bis(5'-nucleosyl)-tetraphosphatase): involved in, IDA PMID:11738085; IDA PMID:12475970; IBA

Further genes annotated to more specific terms (4):
- adk-1 (Adenosine kinase)
- adsl-1 (Adenylosuccinate lyase)
- adss-1 (Adenylosuccinate synthetase)
- aprt-1 (Adenine phosphoribosyltransferase)
